Organism: Homo sapiens
Source: Enrichr library GO Biological Process 2026
Set type: genes annotated to a Gene Ontology biological process
Resource: http://www.geneontology.org/

Genes (30):
- B3GALT6 (beta-1,3-galactosyltransferase 6)
- B3GAT3 (beta-1,3-glucuronyltransferase 3)
- B4GALT7 (beta-1,4-galactosyltransferase 7)
- CHST9 (carbohydrate sulfotransferase 9)
- CLN6 (CLN6 transmembrane ER protein)
- EXT1 (exostosin glycosyltransferase 1)
- EXT2 (exostosin glycosyltransferase 2)
- GALNT5 (polypeptide N-acetylgalactosaminyltransferase 5)
- GCNT2 (glucosaminyl (N-acetyl) transferase 2 (I blood group))
- GNS (glucosamine (N-acetyl)-6-sulfatase)
- GUSB (glucuronidase beta)
- HAS1 (hyaluronan synthase 1)
- HEXA (hexosaminidase subunit alpha)
- HEXB (hexosaminidase subunit beta)
- HS3ST1 (heparan sulfate-glucosamine 3-sulfotransferase 1)
- HS3ST2 (heparan sulfate-glucosamine 3-sulfotransferase 2)
- HS3ST3A1 (heparan sulfate-glucosamine 3-sulfotransferase 3A1)
- HS3ST3B1 (heparan sulfate-glucosamine 3-sulfotransferase 3B1)
- HYAL1 (hyaluronidase 1)
- HYAL2 (hyaluronidase 2)
- HYAL4 (hyaluronidase 4)
- IDS (iduronate 2-sulfatase)
- PXYLP1 (2-phosphoxylose phosphatase 1)
- SGSH (N-sulfoglucosamine sulfohydrolase)
- TGDS (TDP-glucose 4,6-dehydratase)
- TNFAIP6 (TNF alpha induced protein 6)
- UGDH (UDP-glucose 6-dehydrogenase)
- UXS1 (UDP-glucuronate decarboxylase 1)
- XYLT1 (xylosyltransferase 1)
- XYLT2 (xylosyltransferase 2)

Gene set: Glycosaminoglycan Metabolic Process (GO:0030203)
